Organism: Homo sapiens
Source: Harmonizome dataset DISEASES Text-mining Gene-Disease Association Evidence Scores
Set type: disease
Association: gene-disease associations from automated text-mining of biomedical literature
Measurement: association by text-mining

Genes (82):
MCOLN1, GNPTAB, GNPTG, MCOLN3, MCOLN2, NEU3, GLB1, CEP104, ARSA, HEXA, M6PR, SC5D, ARSH, ARHGEF18, ENGASE, CTSD, TMEM163, NAGPA, FUCA2, SLC17A5, GUSB, IDS, TPCN2, VPS4B, GAA,
PKD2, LAMP2, MFSD8, NAGLU, AGA, SEMA6A, TPSG1, MAN2C1, LAMP1, TPCN1, GBA1, IGF2R, MAN2B1, ACP3, GAST, LEMD3, WRAP73, LAPTM4B, CHIT1, NPC1, SQSTM1, ACO1, CTSS, ARF6, PLCH2,
CLN5, GALNS, ASAH1, CTSL, PSAP, SMPD1, HEXD, PRKD1, CTSB, PPT1, NEB, NAGA, TRPC3, MBTPS1, HTN3, ALPG, ALPP, ALPL, ARSB, GNB1, PNPLA6, AGL, KCNAB2, RER1, DHCR7,
TNFRSF14, TPM3, SLC11A2, NPC2, CASR, PTH, MRC1

Gene set: mucolipidosis
A lysosomal storage disease that is characterized by a deficiency of the enzyme alpha-N -acetyl neuraminidase (sialidase). (Human Disease Ontology, DOID_3343)
